Disease: Axonal loss
Species: Homo sapiens
Database: DisGeNET, all sources
UMLS: C1832338
Class: Finding

Score 0.1 to 0.3 (16):
GJB1, MOCS1, MOCS2, RFC1, SURF1, TYROBP, UBTF, TRIP4, BAG3, FIG4, NDRG1, UBQLN2, ASCC1, ADPRS, NGLY1, INF2
